# WP106 Alanine and aspartate metabolism

Organism: Homo sapiens
Source: miEAA, miRWalk Pathways mature

microRNAs (14):
hsa-miR-196a-5p, hsa-miR-17-3p, hsa-miR-125a-5p, hsa-miR-769-5p, hsa-miR-25-3p, hsa-miR-92a-3p, hsa-miR-484, hsa-miR-93-3p, hsa-miR-324-5p, hsa-miR-16-5p, hsa-let-7b-5p, hsa-let-7f-5p, hsa-miR-335-5p, hsa-miR-342-3p
